# 16513838-TableS1

Organism: Homo sapiens
Source: Harmonizome dataset GeneSigDB Published Gene Signatures
Set type: PubMedID
Association: gene-PubMedID associations by PubMedID of publication reporting gene signature
Measurement: association by data aggregation

Genes (204):
RBBP6, ZNF410, ANXA2, CDC25B, GRID2, FKBP4, CCNA2, XPC, NLRP1, SNUPN, TRIM21, ACSL1, CUL7, NUP54, SGSH, EIF4G2, PRKRA, GKAP1, DCTN2, RAC1, UBE2G1, MGAT2, AZIN1, PSAP, PTEN,
SLC25A5, MRPS17, IFT27, TPX2, PPP3CB, RHOBTB1, EDA, CDK4, NOAZFP, UQCRFS1, GP9, POLH, HSPA8, PLK3, PPP1CB, SF1, MRPL37, GOT1, GOLGA3, SZRD1, EIF4A1, DAP3, DERA, TIMM17A, DDX1,
PRDX1, FXN, CD37, AR, SNX1, OLFM1, ADAMTS9, MARS1, ATP6V1E1, DRP2, HADHB, PHKG2, ACLY, CLIC4, EXO1, CASC3, BBC3, H2AZ1, SSR2, SEC63, CRKL, GARS1, RGS16, TMBIM6, CBFB,
DPP4, RHEB, UBR1, TM9SF1, RAD21, PPP2R3B, SNRNP40, RAP1B, ITPR1, XBP1, M6PR, CCT8, CSNK2A1, TDP2, TRAPPC4, CCNB2, NDC80, ANKFY1, MLC1, LBR, PLK1, TPD52, COPS4, CENPA, ARID3A,
ELP5, YY1, MYL3, DNAH7, SLC29A2, FADD, RAB2A, MID1, GEMIN4, LAPTM4A, PPM1D, COPZ1, HSD11B2, BST2, NUP93, DHX35, HIRIP3, DCTD, RABEP1, TKTL1, TRA2A, DDX39B, GRB7, IDH3B, CGREF1,
TNFSF14, VAPB, PTP4A2, DDX28, KIF3B, CUL2, HOMER1, DUSP12, TM9SF2, DTL, ATP5F1B, TIMM10, FDXR, TUBB1, BCAP29, MLLT3, XPO6, DLD, CSNK2A2, MORF4L2, AURKB, CD53, SLC2A1, MAPRE1, AFF4,
GEMIN6, HSD3B2, ARF3, CAMK1, DDB2, SNAP25, OGDHL, NEDD8, GNLY, ST6GAL1, PGAM1, ABCB10, ELAVL1, SFTA3, RAF1, AACS, ITIH2, TRIM27, CDKN1A, SDHB, CCL22, TUBA1C, TXNDC12, TNFSF9, LIG3,
MTHFD1, SLC38A2, SLMAP, ARPC4, SERPINA4, RAE1, UCN, COL4A4, RGCC, PGS1, AK3, STYXL1, VCP, LTA4H, METTL1, CALU, PGLS, SKP1, ITPK1, SIAH2, HDHD5, PLG, IL27RA, PIP5K1A, ANP32B,
STAG3, TUBB4B, PHB1, CD70

Study: PMID:16513838
Link: http://genesigdb.org/genesigdb/signaturedetail.jsp?signatureId=16513838-TableS1
